Pathway: Doxepin H1-Antihistamine Action
Species: Rattus norvegicus
Database: PathWhiz, Enrichment Map gene sets
Identifier: PW060816
Note: members projected from human orthologs

Genes (7):
- Nfkb1 (nuclear factor kappa B subunit 1)
- Hrh1 (histamine receptor H 1)
- Gnaq (G protein subunit alpha q)
- Prkcb (protein kinase C, beta)
- Itpr1 (inositol 1,4,5-trisphosphate receptor, type 1)
- Plcb1 (phospholipase C beta 1)
- Gnb1 (G protein subunit beta 1)
